Gene list: PMC6992624 F3
Species: Homo sapiens
Database: Enrichr library PFOCR Pathways 2023
Study: PMC6992624
Set type: genes read from a pathway figure of a published paper
Resource: https://pfocr.wikipathways.org/

Genes (12):
ASPA, CS, EDA, GIP, MAL, ME2, NDP, PC, PCX, PGC, RPE, THRA
